# Pseudo-Turner syndrome

Organism: Homo sapiens
Source: Enrichr library Rare Diseases GeneRIF ARCHS4 Predictions
Set type: genes associated with a disease
Resource: https://www.ncbi.nlm.nih.gov/gene/about-generif

Genes (200):
MYH9, PICALM, SKI, MRC2, APP, IL13RA1, INPPL1, CDC42BPB, ARHGEF11, HUWE1, RNF169, ATP2A2, TMEM131, ACIN1, SZRD1, NFE2L1, SNX33, PIEZO1, NIBAN2, SLC39A7, ILRUN, LRP1, LAMC1, IGF2R, SASH1,
TEAD1, TIMP2, CHMP4B, SEPTIN9, DDX17, PRPF8, MAP4, GPR107, FLNA, ATN1, LAMP1, PTPN11, GNB1, FAM168A, TRIP12, ZFP91, GNG12, AP2B1, ATRN, SPTBN1, SH3PXD2A, TBC1D9B, SEC16A, PRKACA, PLEKHM2,
CENPB, PXN, ACTN1, TLN1, PTPRJ, ARHGEF2, MED13L, ERF, SBF1, PRRC2B, PRRC2A, ADAM9, IPO7, WIZ, PPARD, WDFY3, HDLBP, TRIM8, BPNT2, ANKRD52, CHPF2, ACTR2, RALGAPB, TMEM63B, NCOR2,
UBQLN1, NACC1, ZC3H7B, PCNX3, TMEM127, TFE3, DNM2, ARHGAP35, WDR1, MFN2, ESYT2, RAB5B, BCL9L, ZNF592, BLTP2, PLXNB2, STRN, WNK1, TRRAP, PTPN23, NOTCH2, SRRM2, ATP2B4, MPRIP, ADD1,
LRP10, BAZ2A, SEC61A1, SCAF1, ZNF664, FOSL2, MTPN, MYO1C, ACTN4, KHNYN, MGAT5, CAPNS1, INTS1, GBF1, MAPKAPK2, SLK, BAG6, AHNAK, SELENON, INF2, FLII, ZSWIM8, ABL1, DENND5A, CTNNA1,
KIF1C, SH3BP5L, CLTC, TRAF7, KIRREL1, CTDSP2, FAM120A, PBX2, WDR26, ECE1, MYO9B, SUPT6H, CDC50A, CIC, MINK1, TGOLN2, SP1, KDM3B, KIF13A, NDST1, RAB35, AKT1, CAPN2, EHBP1L1, ZDHHC5,
DYNC1H1, CNOT12, LAMB2, ISY1-RAB43, ANO6, TRIO, GPC1, PURB, TRAPPC10, UBR4, LASP1, UPF1, HNRNPUL1, TPM4, NUMA1, PPP3R1, CTNND1, ITGB1, CLIC4, FAM168B, TCF20, MAPKAP1, MGAT4B, PLCB3, HTT,
DVL3, KDM2A, TM9SF3, RAD23B, MACF1, ATXN7L3, GANAB, SLC12A4, UBP1, SMG5, SLC4A2, TAOK2, CHD3, SPTAN1, AFF4, UBE2H, UBE3C, ARHGEF17, KDM5C, RAPGEF1, EIF4G1, TBC1D2B, MYOF, NACC2, NOP9
